cortisone reductase deficiency 1
Xenopus tropicalis, Alliance of Genome Resources disease annotations

A cortisone reductase deficiency that is characterized by failure to regenerate cortisol via the enzyme 11-beta-hydroxysteroid dehydrogenase which requires NADPH regeneration by hexose-6-phosphate dehydrogenase, resulting in ACTH-mediated adrenal hyperandrogenism. It has material basis in autosomal recessive inheritance of homozygous or compound heterozygous mutation in the hexose-6-phosphate dehydrogenase gene (H6PD) on chromosome 1p36.

Identifier: DOID:0090141
Synonyms: CORTRD1; H6PD-related condition
Parent terms: is a autosomal recessive disease; is a cortisone reductase deficiency
Evidence codes: IEA electronic annotation

Associated genes (1):
- h6pd (hexose-6-phosphate dehydrogenase (glucose 1-dehydrogenase)): implicated via orthology, IEA based on H6PD (Hsa)
